Organism: Homo sapiens
Source: Harmonizome dataset HMDB Metabolites of Enzymes
Set type: metabolite
Association: protein-metabolite associations by manual literature curation
Measurement: association by literature curation

Genes (34):
- LIPA (lipase A, lysosomal acid type)
- CD36 (CD36 molecule (CD36 blood group))
- PLB1 (phospholipase B1)
- MOGAT2 (monoacylglycerol O-acyltransferase 2)
- APOA1 (apolipoprotein A1)
- P4HB (prolyl 4-hydroxylase subunit beta)
- CETP (cholesteryl ester transfer protein)
- PNLIPRP1 (pancreatic lipase related protein 1)
- LIPC (lipase C, hepatic type)
- CPT2 (carnitine palmitoyltransferase 2)
- MTTP (microsomal triglyceride transfer protein)
- LIPG (lipase G, endothelial type)
- CES1 (carboxylesterase 1)
- LIPE (lipase E, hormone sensitive type)
- PNLIP (pancreatic lipase)
- CPT1A (carnitine palmitoyltransferase 1A)
- PNLIPRP2 (pancreatic lipase related protein 2 (gene/pseudogene))
- MGLL (monoglyceride lipase)
- MOGAT1 (monoacylglycerol O-acyltransferase 1)
- LIPF (lipase F, gastric type)
- LPL (lipoprotein lipase)
- DGAT1 (diacylglycerol O-acyltransferase 1)
- MOGAT3 (monoacylglycerol O-acyltransferase 3)
- APOC3 (apolipoprotein C3)
- PNPLA3 (patatin like domain 3, 1-acylglycerol-3-phosphate O-acyltransferase)
- CPT1B (carnitine palmitoyltransferase 1B)
- APOA5 (apolipoprotein A5)
- SLC27A1 (solute carrier family 27 member 1)
- PNPLA4 (patatin like domain 4, phospholipase and triacylglycerol lipase)
- APOE (apolipoprotein E)
- CEL (carboxyl ester lipase)
- APOA4 (apolipoprotein A4)
- DGAT2 (diacylglycerol O-acyltransferase 2)
- APOB (apolipoprotein B)

Gene set: TG(22:2(13Z,16Z)/18:1(9Z)/22:2(13Z,16Z))
Link: http://www.hmdb.ca/metabolites/HMDB54441
